Organism: Homo sapiens
Source: miEAA, NPInter mature

microRNAs (3):
- hsa-miR-214-5p
- hsa-miR-3184-3p
- hsa-miR-423-5p

microRNA set: NONHSAG016314
